Phenotype: small cerebellum
Species: Rattus norvegicus
Database: Rat Genome Database, Mammalian Phenotype annotations
Description: reduced size of cerebellum
Identifier: MP:0000852
Synonyms: decreased cerebellum size; reduced cerebellum size
Parent terms: is a abnormal cerebellum morphology

Genes whose perturbation gives this phenotype (3):
- Pclo (piccolo (presynaptic cytomatrix protein)): PMID:31074746
- Slc9a6 (solute carrier family 9 member A6): PMID:34928329
- Ercc6 (ERCC excision repair 6, chromatin remodeling factor): PMID:31644904
